Organism: Homo sapiens
Source: Alliance of Genome Resources disease annotations
Evidence codes: IAGP association of genotype and phenotype; IEA electronic annotation; IEP expression pattern

Associated genes (8):
- FRAT1 (FRAT regulator of Wnt signaling pathway 1): implicated via orthology, IEA based on Peg12 (Mmu)
- GHRL (ghrelin and obestatin prepropeptide): marker, IEP PMID:15057669
- HCRT (hypocretin neuropeptide precursor): marker, IEP PMID:15613151
- HTR2C (5-hydroxytryptamine receptor 2C): implicated via orthology, IEA based on Htr2c (Mmu)
- MAGEL2 (MAGE family member L2): implicated via orthology, IEA based on Magel2 (Mmu)
- NDN (necdin, MAGE family member): implicated via orthology, IEA based on Ndn (Mmu) | implicated, IAGP PMID:9630521
- SNRPN (small nuclear ribonucleoprotein polypeptide N): implicated, IAGP PMID:8723064 | implicated via orthology, IEA based on Snrpn (Mmu)
- SNURF (SNRPN upstream open reading frame): implicated via orthology, IEA based on Snrpn (Mmu)

Further genes annotated to more specific terms (1):
CYFIP1

Disease: Prader-Willi syndrome
A chromosomal disease that is characterized by weak muscle tone, feeding difficulties, poor growth, and delayed development. Beginning in childhood, affected individuals develop an insatiable appetite, which leads to chronic overeating and obesity.
Identifier: DOID:11983
Synonyms: Labhart Willi Prader Fanconi syndrome; Labhart Willi Syndrome; Prader Labhart Willi Syndrome; PWS; Royer's Syndrome; Royers Syndrome
Parent terms: is a chromosomal disease; is a intellectual disability; is a syndrome; is a Multiple Abnormalities; is a obesity
Child terms with annotated genes: Schaaf-Yang syndrome (2)
